GO term: DNA strand exchange activity
Species: Aspergillus nidulans FGSC A4
Database: Gene Ontology annotations
Description: Catalysis of the identification and base-pairing of homologous sequences between single-stranded DNA and double-stranded DNA.
Identifier: GO:0000150
Synonyms: recombinase activity
Parent terms: is a catalytic activity, acting on DNA
Aspect: molecular function
Evidence codes: IBA biological aspect of ancestor; IEA electronic annotation; ISS sequence or structural similarity

Genes annotated directly (4):
- ANIA_01237 (recombinase RAD51): enables, IBA; IEA
- ANIA_06891 (mitochondrial 54S ribosomal protein mL67): enables, IEA
- ANIA_09092 (uncharacterized protein): enables, IBA; IEA; ISS
- ANIA_10145 (putative DNA repair protein (Rad57)): enables, IBA
